# HOPX (HOP homeobox)

Organism: Homo sapiens
Source: RegNetwork

Targets (5):
FOS, LORICRIN, HDAC2, FLG, SRF
